Organism: Saccharomyces cerevisiae S288C
Source: Saccharomyces Genome Database phenotype annotations

Genes whose perturbation gives this phenotype (1):
- ATP20 (F1F0 ATP synthase subunit g): null, classical genetics, glucose (2%) PMID:30093404; reduction of function, classical genetics, glucose (2%) PMID:30093404

Phenotype: resistance to chemicals: increased (Phenylglyoxal)
Parent terms: is a resistance to chemicals: increased
